Organism: Bos taurus
Source: Gene Ontology annotations
Aspect: molecular function
Evidence codes: IEA electronic annotation; ISS sequence or structural similarity

Genes annotated directly (1):
- ASPA: enables, IEA; ISS

GO term: aspartoacylase activity
Catalysis of the reaction: N-acyl-L-aspartate + H2O = a fatty acid anion + L-aspartate.
Identifier: GO:0019807
Parent terms: is a hydrolase activity, acting on carbon-nitrogen (but not peptide) bonds, in linear amides
